# chemical compound accumulation: abnormal (ergosterol)

Organism: Candida albicans SC5314
Source: Candida Genome Database phenotype annotations

Genes whose perturbation gives this phenotype (1):
- ERG251 (Erg251p): null, homozygous diploid, classical genetics, mutant has reduced levels of ergosterols under biofilm conditions but not planktonic conditions PMID:38739655

Parent terms: is a chemical compound accumulation: abnormal
